Curated Gene Ontology annotations of one organism
Evidence codes: ISS sequence or structural similarity

8-amino-7-oxononanoate synthase activity (molecular function, GO:0008710)
- COPRO5265_1289 (8-amino-7-oxononanoate synthase): enables, ISS

glycine C-acetyltransferase activity (molecular function, GO:0008890)
- COPRO5265_1289: enables, ISS

pyridoxal phosphate binding (molecular function, GO:0030170)
- COPRO5265_1289: enables, ISS

biotin biosynthetic process (biological process, GO:0009102)
- COPRO5265_1289: involved in, ISS

Organism: Coprothermobacter proteolyticus DSM 5265
